# neurotransmitter transport

Organism: Xenopus laevis
Source: Gene Ontology annotations
Aspect: biological process
Evidence codes: IEA electronic annotation

The directed movement of a neurotransmitter into, out of or within a cell, or between cells, by means of some agent such as a transporter or pore. Neurotransmitters are any chemical substance that is capable of transmitting (or inhibiting the transmission of) a nerve impulse from a neuron to another cell.

Genes annotated directly: acts upstream of or within, IEA (20):
- cplx1.L (complexin 1 L homeolog)
- cplx1.S (complexin 1 S homeolog)
- cplx2.L (complexin 2 L homeolog)
- cplx2.S (complexin 2 S homeolog)
- cplx4.S (complexin 4 S homeolog)
- lman1l.L (lectin, mannose-binding, 1 like L homeolog)
- lman1l.S (lectin, mannose-binding, 1 like S homeolog)
- slc18a3.L (solute carrier family 18 (vesicular acetylcholine transporter), member 3 L homeolog)
- slc18a3.S (solute carrier family 18 (vesicular acetylcholine transporter), member 3 S homeolog)
- slc6a1.S (solute carrier family 6 (neurotransmitter transporter), member 1 S homeolog)
- slc6a12.L (solute carrier family 6 (neurotransmitter transporter), member 12 L homeolog)
- slc6a1l.S (solute carrier family 6 (neurotransmitter transporter), member 1 like S homeolog)
- slc6a3.S (solute carrier family 6 (neurotransmitter transporter), member 3 S homeolog)
- slc6a4.L (solute carrier family 6 (neurotransmitter transporter), member 4 L homeolog)
- slc6a4.S (solute carrier family 6 (neurotransmitter transporter), member 4 S homeolog)
- slc6a6.L (solute carrier family 6 member 6 L homeolog)
- slc6a6.S (solute carrier family 6 member 6 S homeolog)
- slc6a9.L (solute carrier family 6 member 9 L homeolog)
- slc6a9.S (solute carrier family 6 member 9 S homeolog)
- XB5845204.L (provisional ortholog of complexin 4 L homeolog)

Further genes annotated to more specific terms (12):
cadps.L, cadps.S, cadps2.L, cadps2.S, lin7b.L, lin7c.2.L, lin7c.L, syn1.S, syn2.L, syn2.S, syn3.L, vamp2.L

Identifier: GO:0006836
Parent terms: is a transport
Child terms with annotated genes: neurotransmitter secretion (12)
